Organism: Homo sapiens
Source: Harmonizome dataset CCLE Cell Line Proteomics
Set type: cell line
Association: gene-cell line associations by differential expression of genes across cell lines
Measurement: protein expression by mass spectrometry

Genes (311):
SLC75A1 NCOA1 MRRF SEMA4C PYROXD1 UBE3B RHOJ FAM169A LSR TMEM59 PLEK2 CENPU HNRNPAB LAMC2 PLXDC2 MBTD1 TM7SF2 PIP4K2C MPZL1 TSLIG3C SPIN4 TUB PLS1 DDAH1 FAM111B
CMC4 F5 ZMYND11 STMN2 MRPS30 MYH3 MEAK7 CSDE1 PITPNM1 SLC25A26 MAGEA8 MED31 MRM3 KRT7 POMGNT2 LTV1 SLC25A33 SLC25A6 RPP21 ACP5 PXMP4 XTBD1 PDE2A RNASEH2C MISP
CTSV ENPP4 MLLT11 NDUFAF4 CRACDL MINK1 FADS1 ACSL6 EXOSC5 HIF1AN UQCC1 FOXJ3 MBD1 GTPBP3 MME HEBP2 SERINC5 ABLIM2 CNDP2 ISCU IFT88 RAB4A LPIN3 PTTG1 RNF187
PLEKHA3 CTNND1 NSMCE2 PIP4K2B DEFA6 EIF3L VASN DNAJA4 LIPT2 DDX23 ADAT2 MCUB EEF1G SLC27A2 SEC11C EIF3D MYL4 CTIF ARNT CORO7 ING4 ACYP1 VTN MTHFS TAF6
ZFP64 NOP56 TRMT2B FAM117A TRMT2A TPRN NF1 GTF2H2 CSNK1G1 CDAN1 KHDC4 SAMD1 TMEM214 MAST4 CNOT11 PNISR ERI1 POLR2E ERLIN1 ATG101 MISO1 RBMX2 VRK3 RIOX2 TTK
THBS3 DARS1 ZBTB14 SAP30 PHRF1 PABPN1 CWC27 HADHA DSG2 QTRT1 ZNF668 SLC7A6OS TXNDC17 SDHAF4 COPS3 ETV3 FOCAD CLSPN NUCB1 MDC1 BAZ2B RBM8A CHCHD7 CLYBL MUS81
HPS4 IL13RA1 ABHD14B CCDC28A CLINT1 RLIG1 SMIM13 RRAGC HNRNPD ADO SYNPO TBL1X OXSM TUBGCP6 SNX24 PITRM1 FIG4 SMS TMT1A RABEP1 PPP1R8 CCDC9 NECAP2 PPIG CDH6
FZD2 TUBB4A GTF2E1 PIGH POU2F1 FBXW9 CDK9 WTAP PODXL2 CASC3 FOLR1 MDM2 B4GALT1 AKAP13 TSPAN6 RALA GSPT2 HNRNPH1 RBM42 SERPINB5 HSD17B7 SSH2 DCAF8L2 RFX5 RNF14
HSD17B4 TCEA1 CPE PYCR1 FGD3 MYH7B ATAD2B MFAP1 CRACR2A VIL1 TIPIN MED30 HDDC3 CGNL1 ZNHIT6 ZHX1 RPL36AL SNAPC4 ATP6V1H RFC1 ADPRS PWWP2B PRPF19 RASAL3 SF3B4
GBA1 PSMC6 MZT1 STXBP2 FASTKD3 PXN PDE6D CELF1 MARS2 BRMS1 B3GNT3 HBA1 NR2F2 TAGLN GPBP1 SPINT1 MYC NOS3 ACIN1 FCHO1 NIBAN1 TMEM185B BECN1 VCPIP1 AFP
SGO2 ZNF143 DPYSL5 C9orf78 TMEM109 USP15 FBXO11 IL17RA HMGN3 POLR2B SNX1 MRPL4 MRPS24 NFYC MGMT HDHD5 NDUFA8 EXOSC1 AMMECR1 TEX30 TREX1 DYNC2H1 MBD3 ATG7 EIF3E
FOXJ2 STEAP3 NUSAP1 SORD HM13 TEAD2 APLP2 CLIP1 SAPCD2 GLE1 LAMTOR2 GAS6 UQCRQ UBXN4 PPT1 RPS20 WRAP53 ULBP2 RACGAP1 BCL2L2 FYN EPHA5 CERS6 XPNPEP3 PARN
UNG CDC42 NOM1 ANXA8 IRF5 RABGGTA CLDN7 DCTPP1 KDM3B ERAL1 DLG5

Gene set: WM115_SKIN
Melanoma cell line (Cancer Cell Line Encyclopedia)
Link: https://depmap.org/portal/cell_line/WM115_SKIN
